# Trim67

Organism: Mus musculus
Source: miEAA, miRTarBase mature

microRNAs (4):
- mmu-miR-505-3p
- mmu-miR-421-3p
- mmu-miR-741-3p
- mmu-miR-541-5p
